# heart septal defect

Organism: Homo sapiens
Source: Rat Genome Database disease ontology annotations
Further genes annotated only to more specific terms: 414
Evidence codes: EXP inferred from experiment; IAGP association of genotype and phenotype; ISO sequence orthology

Abnormalities in any part of the HEART SEPTUM resulting in abnormal communication between the left and the right chambers of the heart. The abnormal blood flow inside the heart may be caused by defects in the ATRIAL SEPTUM, the VENTRICULAR SEPTUM, or both.

Genes annotated directly (9):
- BMPR2 (bone morphogenetic protein receptor type 2): IAGP PMID:21070126
- CITED2 (Cbp/p300 interacting transactivator with ED-rich tail 2): EXP from CTD PMID:16287139
- CRELD1 (CRELD disulfide isomerase 1): susceptibility, IAGP PMID:12632326
- MTRR (5-methyltetrahydrofolate-homocysteine methyltransferase reductase): IAGP PMID:22179537
- NKX2-5 (NK2 homeobox 5): IAGP PMID:12112663
- PCSK5 (proprotein convertase subtilisin/kexin type 5): EXP from CTD PMID:18519639
- PITX2 (paired like homeodomain 2): ISO PMID:23361844
- TBX2 (T-box transcription factor 2): IAGP PMID:30525309 | susceptibility, IAGP PMID:30262811
- TLL1 (tolloid like 1): ISO PMID:10331975

Identifier: DOID:1681
Synonyms: cardiac septal defects; congenital heart septal defects; congenital septal defect of heart; heart septal defects; septal defect
Parent terms: is a congenital heart disease
Child terms with annotated genes: syndromic microphthalmia 2 (1); ventricular septal defect (258); atrial heart septal defect (275); Aortopulmonary Septal Defect (15); HEART AND BRAIN MALFORMATION SYNDROME (1); CHOPS Syndrome (1)
